Organism: Homo sapiens
Source: Human Phenotype Ontology gene annotations

Genes with this phenotype in their diseases (52):
- ADSS1 (adenylosuccinate synthase 1): Adenylosuccinate synthetase-like 1-related distal myopathy (ORPHA:482601, occasional)
- ANO5 (anoctamin 5): Anoctamin-5-related limb-girdle muscular dystrophy R12 (ORPHA:206549, frequent)
- ANXA11 (annexin A11): inclusion body myopathy and brain white matter abnormalities (OMIM:619733)
- ARHGAP19 (Rho GTPase activating protein 19): Charcot-Marie-Tooth disease type 2KK (OMIM:621466, 2/2)
- ATP2A2 (ATPase sarcoplasmic/endoplasmic reticulum Ca2+ transporting 2): Rhabdomyolysis 2 (OMIM:621236, 1/2)
- BAG3 (BAG cochaperone 3): Charcot-Marie-Tooth disease axonal type 2JJ (OMIM:621095, 2/2)
- CACNA1S (calcium voltage-gated channel subunit alpha1 S): congenital myopathy 18 (OMIM:620246, 3/11); Hypokalemic periodic paralysis (ORPHA:681, occasional)
- CAPN3 (calpain 3): muscular dystrophy, limb-girdle, autosomal dominant 4 (OMIM:618129)
- CFL2 (cofilin 2): nemaline myopathy 7 (OMIM:610687, 1/2)
- COA8 (cytochrome c oxidase assembly factor 8): Non-progressive predominantly posterior cavitating leukoencephalopathy with peripheral neuropathy (ORPHA:436271, frequent)
- COL6A1 (collagen type VI alpha 1 chain): Bethlem myopathy 1A (OMIM:158810, 1/1)
- CRPPA (CDP-L-ribitol pyrophosphorylase A): Congenital muscular dystrophy without intellectual disability (ORPHA:370980, frequent)
- DARS2 (aspartyl-tRNA synthetase 2, mitochondrial): Charcot-Marie-tooth disease axonal type 2LL (OMIM:621485, 1/1)
- DNAJB6 (DnaJ heat shock protein family (Hsp40) member B6): DNAJB6-related limb-girdle muscular dystrophy D1 (ORPHA:34516, occasional)
- DTNA (dystrobrevin alpha): myopathy with myalgia, increased serum creatine kinase, and with or without episodic rhabdomyolysis 2 (OMIM:620971, 1/1)
- FKRP (fukutin related protein): Congenital muscular dystrophy without intellectual disability (ORPHA:370980, frequent)
- FKTN (fukutin): Congenital muscular dystrophy without intellectual disability (ORPHA:370980, frequent)
- FLAD1 (flavin adenine dinucleotide synthetase 1): myopathy with abnormal lipid metabolism (OMIM:255100)
- FLNC (filamin C): Muscle filaminopathy (ORPHA:171445, occasional)
- FXR1 (FMR1 autosomal homolog 1): myopathy, congenital proximal, with minicore lesions (OMIM:618823)
- GIPC1 (GIPC PDZ domain containing family member 1): oculopharyngodistal myopathy 2 (OMIM:618940, 7/7)
- GNE (glucosamine (UDP-N-acetyl)-2-epimerase/N-acetylmannosamine kinase): GNE myopathy (ORPHA:602, very frequent)
- GYS1 (glycogen synthase 1): glycogen storage disease due to muscle and heart glycogen synthase deficiency (OMIM:611556, 1/1)
- HMGCS1 (3-hydroxy-3-methylglutaryl-CoA synthase 1): congenital myopathy 28 (OMIM:621433, 2/2)
- HNRNPA1 (heterogeneous nuclear ribonucleoprotein A1): HNRNPA1-related adult-onset distal myopathy (ORPHA:399086, frequent); Inclusion body myopathy with Paget disease of bone and frontotemporal dementia (ORPHA:52430, occasional)
- HNRNPA2B1 (heterogeneous nuclear ribonucleoprotein A2/B1): Inclusion body myopathy with Paget disease of bone and frontotemporal dementia (ORPHA:52430, occasional)
- HSPB8 (heat shock protein family B (small) member 8): myopathy, myofibrillar, 13, with rimmed vacuoles (OMIM:621078, 6/6)
- ITGA7 (integrin subunit alpha 7): congenital muscular dystrophy due to integrin alpha-7 deficiency (OMIM:613204)
- KCNE3 (potassium voltage-gated channel subfamily E regulatory subunit 3): Hypokalemic periodic paralysis (ORPHA:681, occasional)
- LMOD3 (leiomodin 3): nemaline myopathy 10 (OMIM:616165, 11/11)
- MEGF10 (multiple EGF like domains 10): congenital myopathy 10B (OMIM:620249, 4/4)
- MYH14 (myosin heavy chain 14): MYH14-related peripheral neuropathy-myopathy-hoarseness-hearing loss syndrome (ORPHA:397744, frequent)
- MYOT (myotilin): Distal myotilinopathy (ORPHA:98911, frequent)
- NEB (nebulin): nemaline myopathy 2 (OMIM:256030, 3/7); Autosomal recessive distal nebulin myopathy (ORPHA:399103, occasional)
- PABPN1 (poly(A) binding protein nuclear 1): Oculopharyngeal muscular dystrophy (ORPHA:270, frequent)
- PMP2 (peripheral myelin protein 2): Charcot-Marie-Tooth disease, demyelinating, type 1G (OMIM:618279, 3/3)
- PNPLA2 (patatin like domain 2, triacylglycerol lipase): Neutral lipid storage disease with myopathy (ORPHA:98908, very frequent)
- POGLUT1 (protein O-glucosyltransferase 1): autosomal recessive limb-girdle muscular dystrophy type 2R1 (OMIM:617232, 4/4)
- POMT1 (protein O-mannosyltransferase 1): Congenital muscular dystrophy without intellectual disability (ORPHA:370980, frequent)
- POPDC3 (popeye domain cAMP effector 3): muscular dystrophy, limb-girdle, autosomal recessive 26 (OMIM:618848)
- RILPL1 (Rab interacting lysosomal protein like 1): oculopharyngodistal myopathy 4 (OMIM:619790, 1/2)
- RNF31 (ring finger protein 31): immunodeficiency 115 with autoinflammation (OMIM:620632, 1/1)
- RTN2 (reticulon 2): neuronopathy, distal hereditary motor, autosomal recessive 11, with spasticity (OMIM:620854, 2/4)
- SCN4A (sodium voltage-gated channel alpha subunit 4): Hypokalemic periodic paralysis (ORPHA:681, occasional)
- SECISBP2 (SECIS binding protein 2): Short stature-delayed bone age due to thyroid hormone metabolism deficiency (ORPHA:171706, occasional)
- SMPX (small muscle protein X-linked): myopathy, distal, 7, adult-onset, X-linked (OMIM:301075, 7/8)
- STAC3 (SH3 and cysteine rich domain 3): Bailey-Bloch congenital myopathy (OMIM:255995, 2/2)
- TNNC2 (troponin C2, fast skeletal type): congenital myopathy 15 (OMIM:620161, 3/4)
- TRIM63 (tripartite motif containing 63): hypertrophic cardiomyopathy 31 (OMIM:621270, 2/2)
- TTN (titin): autosomal recessive limb-girdle muscular dystrophy type 2J (OMIM:608807, 1/1)
- TUBA4A (tubulin alpha 4a): congenital myopathy 26 (OMIM:621225, 2/2)
- VCP (valosin containing protein): Inclusion body myopathy with Paget disease of bone and frontotemporal dementia (ORPHA:52430, occasional); Adult-onset distal myopathy due to VCP mutation (ORPHA:329478, frequent)

Phenotype: Fatty replacement of skeletal muscle
Muscle fibers degeneration resulting in fatty replacement of skeletal muscle fibers
Identifier: HP:0012548
Synonyms: Adipose infiltration of muscle; Fatty degeneration of skeletal muscle; Muscle fat infiltration; Myosteatosis; Skeletal muscle fatty infiltration; Steatosis of skeletal muscles
Parent terms: is a Abnormal skeletal muscle morphology
